GO term: intracellular pH elevation
Species: Candida albicans SC5314
Database: Gene Ontology annotations
Description: Any process that increases the internal pH of a cell, corresponding to a decrease in hydrogen ion concentration.
Identifier: GO:0051454
Synonyms: cell pH elevation; cellular alkalinization; elevation of cellular pH; intracellular alkalinization; pH elevation in cell
Parent terms: is a regulation of intracellular pH
Aspect: biological process
Evidence codes: IMP mutant phenotype

Genes annotated directly (1):
- CAALFM_C503480CA (uncharacterized protein): acts upstream of or within, IMP PMID:22438810
